STAB1
Homo sapiens, Harmonizome dataset Pathway Commons Protein-Protein Interactions

stabilin 1. This gene encodes a large, transmembrane receptor protein which may function in angiogenesis, lymphocyte homing, cell adhesion, or receptor scavenging. The protein contains 7 fasciclin, 16 epidermal growth factor (EGF)-like, and 2 laminin-type EGF-like domains as well as a C-type lectin-like hyaluronan-binding Link module. The protein is primarily expressed on sinusoidal endothelial cells of liver, spleen, and lymph node. The receptor has been shown to endocytose ligands such as low density lipoprotein, Gram-positive and Gram-negative bacteria, and advanced glycosylation end products. Supporting its possible role as a scavenger receptor, the protein rapidly cycles between the plasma membrane and early endosomes. [provided by RefSeq, Jul 2008] (NCBI Entrez Gene Database, 23166)

Link: http://www.ncbi.nlm.nih.gov/gene/23166
Set type: interacting protein
Association: protein-protein associations from low-throughput or high-throughput protein-protein interaction data
Measurement: association by data aggregation

Genes (505):
ABCF1, ABCF3, ACTB, ACTL6A, ACTR1A, ACTR2, ADNP, AFG2A, AHNAK, AKAP8, ANAPC1, ANAPC2, ANAPC7, ANLN, ANXA11, ANXA7, AP1B1, ARCN1, ARFIP1, ARGLU1, ARHGEF1, ARHGEF2, ARID1A, AURKB, BAZ1A,
BCAS2, BCLAF1, BID, BRD2, BRD4, BRD7, BRD8, BTAF1, BUB1, BUB1B, BUB3, BZW1, CAPG, CAPZA1, CARD10, CCNB1, CCT2, CCT3, CCT4, CCT5, CCT6A, CCT7, CCT8, CDC16, CDC20,
CDC23, CDC27, CDC5L, CDC73, CDK9, CDKN2AIP, CHD1L, CHD8, CHEK1, CHERP, CHID1, CKAP5, CLASP1, CLINT1, CNOT1, CNOT10, CNOT12, CNOT3, COPA, COPB1, COPB2, COPG1, COPG2, COPS5, CPSF2,
CPSF3, CPSF7, CSE1L, CSTF3, CTNNA1, CTNND1, CUL1, CWC15, DCTN2, DDB1, DDX17, DDX19A, DDX19B, DDX39A, DDX39B, DDX3X, DDX41, DDX42, DDX47, DDX5, DDX6, DEPDC7, DIAPH1, DIDO1, DMAP1,
DNAJA1, DNM1L, DNM2, DOCK5, DOCK8, DRG1, DSP, DTYMK, DYNC1H1, DYNC1LI1, DYNC1LI2, ECT2, EDC4, EEF1A1, EFTUD2, EHD1, EHD4, EHMT1, EIF2B4, EIF2D, EIF2S3, EIF3B, EIF3G, EIF3I, EIF4A1,
EIF4A2, EIF4A3, EIF4G2, EIF5B, ELAVL1, ELF2, ELP1, ENAH, EPB41L3, EPPK1, EPS8L2, ERAL1, ERCC1, ERCC6L, ETF1, ETV6, EWSR1, EXOC2, EXOC4, EXOC5, EXOC7, EXOSC10, FAF1, FANCD2, FANCI,
FASN, FEN1, FERMT1, FHOD1, FUS, GAPDH, GATAD2A, GCN1, GEMIN4, GEMIN6, GGA1, GGA2, GGA3, GMPS, GNAS, GNB3, GOLGB1, GPS2, GSDME, GTF2I, GTF3C2, GTF3C5, GTPBP1, GULP1, HAUS7,
HBS1L, HDAC1, HDAC2, HDLBP, HELLS, HIC2, HIP1R, HIRA, HLTF, HNRNPA2B1, HNRNPC, HNRNPF, HNRNPH1, HNRNPK, HNRNPM, HNRNPU, HSP90AA1, HSP90AB1, HSP90B1, HSPA12A, HSPA5, HSPA6, HSPA8, HSPB1, HSPD1,
HUWE1, ILF2, INTS1, INTS3, INTS6, INTS8, IPO5, IPO7, IPO9, IQGAP1, ITPK1, KANSL1, KDM1A, KHDRBS1, KIF11, KIF21A, KIF2C, KIF4A, KNL1, KPNA2, KPNB1, LAS1L, LENG9, LIMS1, LMNA,
LMO7, LRRC1, LRRC40, LRWD1, MACF1, MAD1L1, MAGEE2, MAP2K4, MAP2K7, MAP7, MARK2, MATR3, MDN1, MED12, MED12L, MED16, MED4, MELK, MPP2, MRE11, MSH2, MSH6, MTA2, MTA3, MTREX,
MVP, MYBBP1A, MYH9, MYO15B, NACC1, NAT10, NBN, NCAPD2, NCAPH, NCOR1, NDC80, NELFB, NF1, NFKB2, NIBAN2, NIPBL, NONO, NPM1, NRG1, NSF, NSUN5, NUDC, NUDT21, NUF2, NUP107,
NUP155, NUP93, ORC2, ORC3, ORC5, OXSR1, PAK4, PARP1, PARVA, PARVB, PCBP1, PCBP2, PCNT, PDLIM7, PELO, PFKM, PFKP, PHGDH, PICALM, PIK3R2, PKN2, PLEC, PLK1, PLRG1, PNN,
POLD1, POLR1C, POLR3D, POLR3E, PPFIA1, PPM1D, PPP1CA, PPP2R1A, PRCC, PRKDC, PRP4K, PRPF19, PRPF3, PRPF6, PRPF8, PSMC1, PSMC2, PSMC3, PSMC4, PSMC5, PSMC6, PSMD1, PSMD11, PSMD12, PSMD13,
PSMD2, PSMD3, PSTPIP2, PTBP1, PTBP2, PTBP3, PUM1, RACGAP1, RAD18, RAD50, RALY, RANBP2, RANGAP1, RAVER1, RBBP4, RBBP5, RBBP7, RBM17, RBM39, RBM4, RBM45, RBM7, RBMX, RCOR1, RFC2,
RFC3, RFC4, RFC5, RFX1, RFX5, RIF1, RNF130, RNF17, RNF32-DT, ROCK2, RPL13, RPL22, RPL24, RPL31, RPLP0, RPS13, RPS6KA4, RPS6KB2, RTCB, RUVBL1, RUVBL2, RXRB, SART1, SCAF8, SCRIB,
SCYL2, SEC23A, SEC24C, SEH1L, SENP3, SEPTIN9, SETX, SF3A1, SF3A2, SF3A3, SF3B1, SF3B2, SF3B3, SFI1, SFPQ, SHC1, SHROOM3, SIN3A, SMARCA5, SMARCAD1, SMARCB1, SMARCC1, SMARCC2, SMARCD1, SMARCE1,
SMC1A, SMC2, SMC3, SMC4, SMCHD1, SMN2, SNAPC4, SNRNP200, SNRNP40, SNRNP70, SNRPA, SNRPA1, SNRPD1, SNRPD3, SNRPE, SNW1, SNX12, SNX2, SPEN, SPTAN1, SPTBN1, SREK1, SRP54, SRP68, SRP72,
SRRM1, SRSF1, SRSF4, SRSF7, SSUH2, STAG2, STAT3, STK24, SUGT1, SUMO1, SUPT16H, SYMPK, TAF15, TAF5L, TANC2, TARDBP, TBL1XR1, TCP1, THAP1, THRAP3, TIAL1, TLN1, TLN2, TMOD3, TMPO,
TNFAIP2, TNPO1, TPR, TPX2, TRAP1, TRIM21, TRIM28, TRIP13, TRMT1L, TRRAP, TRUB1, TSG101, TUBA1C, TUBA4A, TUBB, TUBB4B, TUBG1, TUBGCP2, TUBGCP3, TUBGCP4, TWF1, U2AF1, U2AF2, U2SURP, UBA5,
UBE2M, UBE2N, UBE2S, UBL4A, UBN1, UCHL5, UMPS, UNC45A, UPF1, UPF2, USO1, USP10, USP24, USP39, VIM, VPS33A, VPS33B, VPS36, VPS51, WDR18, WDR33, WRNIP1, XPO5, XRN2, YEATS4,
YLPM1, YWHAE, ZBTB7C, ZC3HC1, ZNF638
